GO term: pressure natriuresis
Species: Homo sapiens
Database: Gene Ontology annotations
Description: The process in which the volume of blood increases renal pressure and thereby results in both an increase in urine volume (diuresis) and an increase in the amount of sodium excreted in the urine (natriuresis).
Identifier: GO:0003095
Parent terms: is a renal system process; is a regulation of body fluid levels
Aspect: biological process
Evidence codes: IEP expression pattern; ISS sequence or structural similarity

Genes annotated directly (3):
- CYP4A11 (cytochrome P450 family 4 subfamily A member 11): involved in, IEP PMID:10660572
- CYP4F12 (cytochrome P450 family 4 subfamily F member 12): involved in, ISS
- CYP4F2 (cytochrome P450 family 4 subfamily F member 2): involved in, IEP PMID:10660572
